Gene-disease associations from all sources, text mining included, DisGeNET
Organism: Homo sapiens

Lateral displacement of the femoral head: SMARCAL1
Lateral femoral bowing: FLNA
Lateral meningocele: NOTCH3
Lateral protrusion: PCDH10
Laterally curved eyebrow: BCOR
Laterally extended eyebrow: MAB21L1, MEIS2
Lathosterolosis: SC5D, DHCR7, EBP
Lathyrism: KDR
Lattice corneal dystrophy Type II: GSN, ACTB, TTR, LINC01672
Laugier-Hunziker syndrome: STK11
Laurence-Moon Syndrome: PNPLA6
Laurin-Sandrow Syndrome, Segmental: LMBR1
Lead Poisoning, Nervous System: ALAD, EP300
Lead Poisoning, Nervous System, Adult: SLC6A1
Learning disabled: FMR1, FRAXA, FMR1-IT1
Learning problems: NF1, FKBP5, GTS, SLC6A8
Leber Congenital Amaurosis 14: LRAT
Leber Congenital Amaurosis 4: AIPL1
Leber congenital amaurosis, type 4: AIPL1
Leber plus disease: ND3, ND4, ND6, NDUFAF5
Left Isomerism: CCDC40
Left Main Coronary Artery Stenosis: CAD, ACE, TRAF3IP2
Left Ventricular Function: SLIT2
Left Ventricular Systolic Dysfunction, CTCAE 3.0: SGCG, POMT2
Left Ventricular Systolic Dysfunction, CTCAE 5.0: SGCG, POMT2
Left anterior descending coronary artery occlusion: PRKAA1, PRKAA2, PRKAB1, TOR2A, SESN2
Left anterior fascicular block: MYH7, SCN5A, TNNI3K, TRPM4
Left aortic arch with retroesophageal right subclavian artery: SRCAP
Left atrial appendage thrombosis: REN
Left atrial hypertrophy: GYS1, MYL3, SCN1B
Left atrial myxoma: HMOX1
Left cervical sympathetic dystrophy: AQP4
Left lower quadrant pain: ACR
Left main coronary artery thrombosis: C20orf181
Left posterior fascicular block: SCN5A, LCT, POMC
Left renal agenesis: CFTR
Left sided ulcerative colitis: ICAM1
Left ventricular abnormality: MYH11, NDE1, PRDM16
Left ventricular dyssynchrony: CALCR, CALR, PHB, SLC6A8
Left ventricular hypoplasia: SAP130
